Disease: Salmonella Infections, Animal
Species: Mus musculus
Database: Rat Genome Database disease ontology annotations
Description: Infections in animals with bacteria of the genus SALMONELLA.
Identifier: DOID:9005099
Synonyms: Animal Salmonella Infection
Parent terms: is a salmonellosis; is a Animal Diseases
Evidence codes: IAGP association of genotype and phenotype; IEP expression pattern; IMP mutant phenotype; ISO sequence orthology

Genes annotated directly (10):
- Adar (adenosine deaminase, RNA-specific): IEP PMID:12228285
- Ahr (aryl-hydrocarbon receptor): severity, IMP PMID:24930766
- Aicda (activation-induced cytidine deaminase): severity, IMP PMID:29743315
- Ank1 (ankyrin 1, erythroid): IMP PMID:23390527
- Cxcl15 (C-X-C motif chemokine ligand 15): ISO from CTD PMID:29421334
- Hamp (hepcidin antimicrobial peptide): IMP PMID:23390527
- Ido1 (indoleamine 2,3-dioxygenase 1): susceptibility, IMP PMID:24930766
- Ifng (interferon gamma): ISO from CTD PMID:16002714
- Slc11a1 (solute carrier family 11 (proton-coupled divalent metal ion transporters), member 1): IAGP PMID:14734525
- Tlr5 (toll-like receptor 5): ISO PMID:20529359
